# Neurofibromatosis

Organism: Homo sapiens
Source: miEAA, MNDR precursor

microRNAs (529):
hsa-let-7a-1 hsa-let-7a-2 hsa-let-7a-3 hsa-let-7b hsa-let-7c hsa-let-7d hsa-let-7e hsa-let-7f-1 hsa-let-7f-2 hsa-let-7g hsa-let-7i hsa-mir-1-1 hsa-mir-1-2 hsa-mir-100 hsa-mir-101-1 hsa-mir-101-2 hsa-mir-103a-1 hsa-mir-103a-2 hsa-mir-103b-1 hsa-mir-103b-2 hsa-mir-105-1 hsa-mir-105-2 hsa-mir-106a hsa-mir-106b hsa-mir-107
hsa-mir-10a hsa-mir-10b hsa-mir-1179 hsa-mir-1181 hsa-mir-1183 hsa-mir-1202 hsa-mir-1207 hsa-mir-122 hsa-mir-1224 hsa-mir-1227 hsa-mir-1228 hsa-mir-1229 hsa-mir-1231 hsa-mir-1233-1 hsa-mir-1233-2 hsa-mir-1234 hsa-mir-124-1 hsa-mir-124-2 hsa-mir-124-3 hsa-mir-1245a hsa-mir-1245b hsa-mir-1246 hsa-mir-1249 hsa-mir-1256 hsa-mir-1258
hsa-mir-125a hsa-mir-125b-1 hsa-mir-125b-2 hsa-mir-126 hsa-mir-1260a hsa-mir-1266 hsa-mir-127 hsa-mir-1271 hsa-mir-1273c hsa-mir-1275 hsa-mir-128-1 hsa-mir-128-2 hsa-mir-1285-1 hsa-mir-1285-2 hsa-mir-1286 hsa-mir-129-1 hsa-mir-129-2 hsa-mir-1290 hsa-mir-1293 hsa-mir-1296 hsa-mir-1297 hsa-mir-1299 hsa-mir-1301 hsa-mir-1302-1 hsa-mir-1302-2
hsa-mir-1302-3 hsa-mir-1302-4 hsa-mir-1302-5 hsa-mir-1302-6 hsa-mir-1302-7 hsa-mir-1302-8 hsa-mir-1303 hsa-mir-1305 hsa-mir-130a hsa-mir-130b hsa-mir-132 hsa-mir-1322 hsa-mir-1323 hsa-mir-133a-1 hsa-mir-133a-2 hsa-mir-133b hsa-mir-134 hsa-mir-135a-1 hsa-mir-135a-2 hsa-mir-135b hsa-mir-136 hsa-mir-137 hsa-mir-138-1 hsa-mir-138-2 hsa-mir-139
hsa-mir-140 hsa-mir-141 hsa-mir-142 hsa-mir-143 hsa-mir-144 hsa-mir-145 hsa-mir-1469 hsa-mir-146a hsa-mir-146b hsa-mir-1471 hsa-mir-147a hsa-mir-147b hsa-mir-148a hsa-mir-148b hsa-mir-149 hsa-mir-150 hsa-mir-151a hsa-mir-151b hsa-mir-152 hsa-mir-153-1 hsa-mir-153-2 hsa-mir-154 hsa-mir-155 hsa-mir-15a hsa-mir-15b
hsa-mir-16-1 hsa-mir-16-2 hsa-mir-17 hsa-mir-181a-1 hsa-mir-181a-2 hsa-mir-181b-1 hsa-mir-181b-2 hsa-mir-181c hsa-mir-181d hsa-mir-182 hsa-mir-1827 hsa-mir-183 hsa-mir-184 hsa-mir-185 hsa-mir-186 hsa-mir-187 hsa-mir-188 hsa-mir-18a hsa-mir-18b hsa-mir-1909 hsa-mir-190a hsa-mir-190b hsa-mir-191 hsa-mir-1915 hsa-mir-192
hsa-mir-193a hsa-mir-193b hsa-mir-194-1 hsa-mir-194-2 hsa-mir-195 hsa-mir-196a-1 hsa-mir-196a-2 hsa-mir-196b hsa-mir-197 hsa-mir-198 hsa-mir-199a-1 hsa-mir-199a-2 hsa-mir-199b hsa-mir-19a hsa-mir-19b-1 hsa-mir-19b-2 hsa-mir-200a hsa-mir-200b hsa-mir-200c hsa-mir-202 hsa-mir-204 hsa-mir-205 hsa-mir-206 hsa-mir-208a hsa-mir-208b
hsa-mir-20a hsa-mir-20b hsa-mir-21 hsa-mir-210 hsa-mir-211 hsa-mir-2110 hsa-mir-212 hsa-mir-214 hsa-mir-215 hsa-mir-216a hsa-mir-216b hsa-mir-217 hsa-mir-218-1 hsa-mir-218-2 hsa-mir-22 hsa-mir-221 hsa-mir-222 hsa-mir-223 hsa-mir-224 hsa-mir-2355 hsa-mir-23a hsa-mir-23b hsa-mir-24-1 hsa-mir-24-2 hsa-mir-25
hsa-mir-26a-1 hsa-mir-26a-2 hsa-mir-26b hsa-mir-27a hsa-mir-27b hsa-mir-28 hsa-mir-2861 hsa-mir-296 hsa-mir-297 hsa-mir-298 hsa-mir-299 hsa-mir-29a hsa-mir-29b-1 hsa-mir-29b-2 hsa-mir-29c hsa-mir-300 hsa-mir-301a hsa-mir-301b hsa-mir-302a hsa-mir-302b hsa-mir-302c hsa-mir-302d hsa-mir-302e hsa-mir-302f hsa-mir-30a
hsa-mir-30b hsa-mir-30c-1 hsa-mir-30c-2 hsa-mir-30d hsa-mir-30e hsa-mir-31 hsa-mir-3130-1 hsa-mir-3130-2 hsa-mir-3148 hsa-mir-3151 hsa-mir-3163 hsa-mir-3179-1 hsa-mir-3179-2 hsa-mir-3179-3 hsa-mir-3186 hsa-mir-3196 hsa-mir-32 hsa-mir-320a hsa-mir-320b-1 hsa-mir-320b-2 hsa-mir-320c-1 hsa-mir-320c-2 hsa-mir-320d-1 hsa-mir-320d-2 hsa-mir-320e
hsa-mir-323a hsa-mir-323b hsa-mir-324 hsa-mir-325 hsa-mir-326 hsa-mir-328 hsa-mir-329-1 hsa-mir-329-2 hsa-mir-330 hsa-mir-331 hsa-mir-335 hsa-mir-337 hsa-mir-338 hsa-mir-339 hsa-mir-33a hsa-mir-33b hsa-mir-340 hsa-mir-342 hsa-mir-345 hsa-mir-346 hsa-mir-34a hsa-mir-34b hsa-mir-34c hsa-mir-361 hsa-mir-362
hsa-mir-363 hsa-mir-365a hsa-mir-365b hsa-mir-367 hsa-mir-369 hsa-mir-370 hsa-mir-371a hsa-mir-372 hsa-mir-373 hsa-mir-374a hsa-mir-374b hsa-mir-375 hsa-mir-376a-1 hsa-mir-376a-2 hsa-mir-376b hsa-mir-376c hsa-mir-377 hsa-mir-378a hsa-mir-378b hsa-mir-378c hsa-mir-378d-1 hsa-mir-378d-2 hsa-mir-378e hsa-mir-378f hsa-mir-378g
hsa-mir-378h hsa-mir-378i hsa-mir-379 hsa-mir-381 hsa-mir-382 hsa-mir-383 hsa-mir-384 hsa-mir-3940 hsa-mir-409 hsa-mir-410 hsa-mir-411 hsa-mir-421 hsa-mir-422a hsa-mir-423 hsa-mir-424 hsa-mir-425 hsa-mir-4257 hsa-mir-429 hsa-mir-4306 hsa-mir-431 hsa-mir-432 hsa-mir-433 hsa-mir-448 hsa-mir-449a hsa-mir-449b
hsa-mir-449c hsa-mir-450a-1 hsa-mir-450a-2 hsa-mir-450b hsa-mir-451a hsa-mir-451b hsa-mir-452 hsa-mir-454 hsa-mir-455 hsa-mir-483 hsa-mir-484 hsa-mir-485 hsa-mir-487a hsa-mir-487b hsa-mir-488 hsa-mir-489 hsa-mir-490 hsa-mir-491 hsa-mir-492 hsa-mir-493 hsa-mir-494 hsa-mir-495 hsa-mir-497 hsa-mir-498 hsa-mir-499a
hsa-mir-499b hsa-mir-500a hsa-mir-500b hsa-mir-501 hsa-mir-502 hsa-mir-503 hsa-mir-504 hsa-mir-505 hsa-mir-506 hsa-mir-507 hsa-mir-508 hsa-mir-509-1 hsa-mir-509-2 hsa-mir-509-3 hsa-mir-510 hsa-mir-512-1 hsa-mir-512-2 hsa-mir-513a-1 hsa-mir-513a-2 hsa-mir-513b hsa-mir-513c hsa-mir-514a-1 hsa-mir-514a-2 hsa-mir-514a-3 hsa-mir-515-1
hsa-mir-515-2 hsa-mir-516a-1 hsa-mir-516a-2 hsa-mir-516b-1 hsa-mir-516b-2 hsa-mir-517a hsa-mir-517c hsa-mir-518a-1 hsa-mir-518a-2 hsa-mir-518b hsa-mir-518c hsa-mir-518e hsa-mir-518f hsa-mir-519a-1 hsa-mir-519a-2 hsa-mir-519b hsa-mir-519c hsa-mir-519d hsa-mir-519e hsa-mir-520a hsa-mir-520b hsa-mir-520c hsa-mir-520d hsa-mir-520e hsa-mir-520f
hsa-mir-520g hsa-mir-520h hsa-mir-521-1 hsa-mir-521-2 hsa-mir-522 hsa-mir-523 hsa-mir-524 hsa-mir-525 hsa-mir-526a-1 hsa-mir-526a-2 hsa-mir-526b hsa-mir-527 hsa-mir-532 hsa-mir-539 hsa-mir-542 hsa-mir-544a hsa-mir-544b hsa-mir-548a-1 hsa-mir-548a-2 hsa-mir-548a-3 hsa-mir-548b hsa-mir-548c hsa-mir-548d-1 hsa-mir-548d-2 hsa-mir-550a-1
hsa-mir-550a-2 hsa-mir-550a-3 hsa-mir-550b-1 hsa-mir-550b-2 hsa-mir-551a hsa-mir-552 hsa-mir-557 hsa-mir-561 hsa-mir-564 hsa-mir-567 hsa-mir-569 hsa-mir-570 hsa-mir-571 hsa-mir-572 hsa-mir-574 hsa-mir-575 hsa-mir-577 hsa-mir-583 hsa-mir-584 hsa-mir-590 hsa-mir-591 hsa-mir-592 hsa-mir-593 hsa-mir-595 hsa-mir-596
hsa-mir-598 hsa-mir-599 hsa-mir-601 hsa-mir-602 hsa-mir-603 hsa-mir-605 hsa-mir-608 hsa-mir-610 hsa-mir-612 hsa-mir-614 hsa-mir-615 hsa-mir-616 hsa-mir-617 hsa-mir-621 hsa-mir-622 hsa-mir-624 hsa-mir-625 hsa-mir-628 hsa-mir-629 hsa-mir-630 hsa-mir-632 hsa-mir-633 hsa-mir-636 hsa-mir-637 hsa-mir-638
hsa-mir-640 hsa-mir-642a hsa-mir-642b hsa-mir-646 hsa-mir-647 hsa-mir-648 hsa-mir-650 hsa-mir-652 hsa-mir-655 hsa-mir-657 hsa-mir-658 hsa-mir-659 hsa-mir-660 hsa-mir-661 hsa-mir-663a hsa-mir-663b hsa-mir-668 hsa-mir-671 hsa-mir-675 hsa-mir-7-1 hsa-mir-7-2 hsa-mir-7-3 hsa-mir-708 hsa-mir-711 hsa-mir-718
hsa-mir-744 hsa-mir-758 hsa-mir-760 hsa-mir-765 hsa-mir-766 hsa-mir-767 hsa-mir-873 hsa-mir-874 hsa-mir-885 hsa-mir-9-1 hsa-mir-9-2 hsa-mir-9-3 hsa-mir-922 hsa-mir-92a-1 hsa-mir-92a-2 hsa-mir-92b hsa-mir-93 hsa-mir-933 hsa-mir-938 hsa-mir-941-1 hsa-mir-941-3 hsa-mir-941-4 hsa-mir-942 hsa-mir-944 hsa-mir-95
hsa-mir-96 hsa-mir-98 hsa-mir-99a hsa-mir-99b
